Organism: Drosophila melanogaster
Source: Gene Ontology annotations
Aspect: biological process
Evidence codes: IMP mutant phenotype

Genes annotated directly (2):
- Phf7 (PHD finger protein 7): involved in, IMP PMID:28588035
- Reepl1 (Receptor accessory protein like 1): involved in, IMP PMID:28588035

GO term: male germ-line cyst formation
Formation of a group of interconnected cells derived from a single male gonial founder cell.
Identifier: GO:0048136
Synonyms: male germline cyst formation
Parent terms: is a germ-line cyst formation; part of spermatogenesis
